Phenotype: Small sella turcica
Species: Homo sapiens
Database: Human Phenotype Ontology gene annotations
Description: An abnormally small sella turcica.
Identifier: HP:0010538
Synonyms: Hypoplasia of sella turcica
Parent terms: is a Abnormal sella turcica morphology

Genes with this phenotype in their diseases (4):
- BMP4 (bone morphogenetic protein 4): microphthalmia with brain and digit anomalies (OMIM:607932)
- LHX4 (LIM homeobox 4): short stature-pituitary and cerebellar defects-small sella turcica syndrome (OMIM:262700, 4/4)
- NAA10 (N-alpha-acetyltransferase 10, NatA catalytic subunit): Ogden syndrome (OMIM:300855, 1/8)
- ZRSR2 (zinc finger CCCH-type, RNA binding motif and serine/arginine rich 2): orofaciodigital syndrome 21 (OMIM:301132, 1/1)
